DNA end binding
Schizosaccharomyces pombe, Gene Ontology annotations

Binding to DNA ends exposed by the creation of double-strand breaks (DSBs).

Identifier: GO:0045027
Parent terms: is a DNA binding
Aspect: molecular function
Evidence codes: EXP inferred from experiment; IDA direct assay; ISO sequence orthology

Genes annotated directly (6):
- ctp1 (CtIP family endonuclease): enables, EXP (happens during replication-born double-strand break repair via sister chromatid exchange) PMID:30104346
- mre11 (Mre11 nuclease): enables, ISO PMID:18854158
- nht1 (Ino80 complex HMG box subunit Nht1): enables, ISO
- rad50 (DNA repair protein Rad50): enables, EXP (happens during replication-born double-strand break repair via sister chromatid exchange) PMID:30104346
- rad52 (DNA recombination mediator Rad52 (previously Rad22)): enables, IDA PMID:10956666
- rec12 (DNA topoisomerase type II (DSB-forming) Rec12/Spo11): enables, IDA PMID:17722984; IDA PMID:19023408; IDA PMID:19752195
